Organism: Homo sapiens
Source: Gene Ontology annotations
Aspect: biological process
Evidence codes: EXP inferred from experiment; IBA biological aspect of ancestor; IDA direct assay; IEA electronic annotation; IMP mutant phenotype; ISS sequence or structural similarity; NAS non-traceable author statement; TAS traceable author statement

Genes annotated directly (11):
- SEPTIN5 (septin 5): involved in, TAS PMID:21563316
- LRRK2 (leucine rich repeat kinase 2): involved in, IMP (occurs in hippocampal neuron) PMID:23949442
- VPS18 (VPS18 core subunit of CORVET and HOPS complexes): involved in, EXP (occurs in glutamatergic synapse; occurs in hippocampal formation) PMID:17027648; IDA (occurs in glutamatergic synapse; occurs in hippocampal formation) PMID:17027648; IMP (occurs in glutamatergic synapse; occurs in hippocampal formation) PMID:17027648
- SV2B: involved in, IBA; IEA
- RAB5A (RAB5A, member RAS oncogene family): involved in, IMP (occurs in hippocampal neuron) PMID:16141272
- SYT1 (synaptotagmin 1): involved in, IBA; IEA
- RIMS4: involved in, ISS
- SV2C: involved in, IBA; IEA
- RIMS3: involved in, ISS; IBA
- SYN1 (synapsin I): involved in, NAS PMID:10099709; IMP PMID:21441247
- PREPL (prolyl endopeptidase like): involved in, IMP PMID:24610330

Genes annotated directly: involved in, IEA (17):
- CACNB4 (calcium voltage-gated channel auxiliary subunit beta 4)
- CALM3 (calmodulin 3)
- CASK (calcium/calmodulin dependent serine protein kinase)
- CSPG5 (chondroitin sulfate proteoglycan 5)
- DVL1 (dishevelled segment polarity protein 1)
- FBXL20 (F-box and leucine rich repeat protein 20)
- FBXO45 (F-box protein 45)
- GPR151 (G protein-coupled receptor 151)
- NPY (neuropeptide Y)
- P2RX1 (purinergic receptor P2X 1)
- P2RY1 (purinergic receptor P2Y1)
- PPFIA2 (PPFI scaffold protein A2)
- PRKCB (protein kinase C beta)
- PRKCG (protein kinase C gamma)
- SLC4A8 (solute carrier family 4 member 8)
- SNAPIN (SNAP associated protein)
- WNT7A (Wnt family member 7A)

Genes annotated directly: involved in, IBA (7):
- DTNBP1 (dystrobrevin binding protein 1)
- RIMS1
- RIMS2
- SYT13 (synaptotagmin 13)
- SYT2 (synaptotagmin 2)
- SYT5 (synaptotagmin 5)
- SYT8 (synaptotagmin 8)

Further genes annotated to more specific terms (11):
CACNA1B, CDK5, FMR1, NLGN1, PPP3CA, RAB3A, RAB3GAP1, RAP1A, RAP1B, RAP1BL, SYT4

GO term: regulation of synaptic vesicle exocytosis
Any process that modulates the frequency, rate or extent of synaptic vesicle exocytosis.
Identifier: GO:2000300
Parent terms: is a regulation of neurotransmitter secretion; is a regulation of regulated secretory pathway
Regulates: regulates synaptic vesicle exocytosis
Child terms with annotated genes: regulation of calcium ion-dependent exocytosis of neurotransmitter (6); negative regulation of synaptic vesicle exocytosis (6); positive regulation of synaptic vesicle exocytosis (5)
